MBD3 (methyl-CpG binding domain protein 3)
Homo sapiens, RegNetwork

Targets (11):
AURKA GATAD2A GATAD2B HDAC1 MBD2 MBD3 MBD3L1 MTA2 RBBP4 RBBP7 SPEN
